microRNA set: GO0016717 oxidoreductase activity with oxidation
Species: Mus musculus
Database: miEAA, miRWalk GO mature

microRNAs (12):
- mmu-miR-149-5p
- mmu-miR-181a-5p
- mmu-miR-15a-5p
- mmu-miR-297a-5p
- mmu-miR-7b-5p
- mmu-miR-124-3p
- mmu-miR-758-3p
- mmu-miR-362-5p
- mmu-miR-541-5p
- mmu-miR-223-3p
- mmu-miR-24-3p
- mmu-miR-9-5p
